Organism: Canis lupus familiaris
Source: Gene Ontology annotations
Aspect: biological process
Further genes annotated only to more specific terms: 500
Evidence codes: IEA electronic annotation

Genes annotated directly: involved in, IEA (14):
- ICAM3 (intercellular adhesion molecule 3)
- ADCY3 (adenylate cyclase 3)
- PARP1 (poly(ADP-ribose) polymerase 1)
- INS (insulin)
- INPP5K (inositol polyphosphate-5-phosphatase K)
- KAT5 (lysine acetyltransferase 5)
- PARK7 (Parkinsonism associated deglycase)
- IGF1R (insulin like growth factor 1 receptor)
- LOC480476 (intercellular adhesion molecule 5)
- ATM (ATM serine/threonine kinase)
- P2RY6 (pyrimidinergic receptor P2Y6)
- ABL1 (ABL proto-oncogene 1, non-receptor tyrosine kinase)
- TRAF6 (TNF receptor associated factor 6)
- ICAM1 (intercellular adhesion molecule 1)

GO term: cellular response to oxygen-containing compound
Any process that results in a change in state or activity of a cell (in terms of movement, secretion, enzyme production, gene expression, etc.) as a result of an oxygen-containing compound stimulus.
Identifier: GO:1901701
Synonyms: cellular response to oxygen molecular entity
Parent terms: is a cellular response to chemical stimulus; is a response to oxygen-containing compound
Child terms with annotated genes: cellular response to reactive oxygen species (64); cellular response to sterol (5); cellular response to methionine (4); cellular response to lipopolysaccharide (85); cellular response to lipoteichoic acid (1); cellular response to peptidoglycan (2); cellular response to muramyl dipeptide (6); cellular response to folic acid (4); cellular response to L-leucine (9); cellular response to carbon dioxide (1); cellular response to retinoic acid (17); cellular response to vitamin D (5); cellular response to cocaine (2); cellular response to ATP (4); cellular response to cAMP (28); cellular response to cGMP (6); cellular response to carbohydrate stimulus (26); cellular response to ether (1); cellular response to peptide hormone stimulus (132); cellular response to estradiol stimulus (15); cellular response to fatty acid (10); cellular response to triglyceride (1); cellular response to hydroperoxide (3); cellular response to water stimulus (2); cellular response to heparin (1); cellular response to mycophenolic acid (1); cellular response to nitric oxide (2); cellular response to catecholamine stimulus (29); cellular response to dithiothreitol (1); cellular response to glutathione (1); cellular response to alcohol (31); cellular response to aldehyde (14); cellular response to ketone (33); cellular response to bile acid (4); cellular response to L-arginine (2); cellular response to arsenite(3-) (1); cellular response to arsenite ion (3); cellular response to serotonin (1); cellular response to glycoprotein (3); cellular response to amyloid-beta (16); cellular response to acetylcholine (34); cellular response to flavonoid (1); cellular response to pyrimidine ribonucleotide (1)
